prosomere 2
Mus musculus, Alliance of Genome Resources curated wild-type expression

Identifier: EMAPA:36648
Parent terms: is a prosomere
Aspect: anatomical structure

Genes expressed here (40):
- Barhl1 (BarH like homeobox 1): (TS19, RNA in situ) PMID:16307728
- Ca10 (carbonic anhydrase 10): (TS21, RNA in situ) PMID:39348458; (TS26, RNA in situ) PMID:39348458
- Dcc (DCC netrin 1 receptor): (TS26, RNA in situ) PMID:39348458; (TS19, RNA in situ) PMID:39348458; 2 more
- Dmrta1 (doublesex and mab-3 related transcription factor like family A1): (TS20, RNA in situ) PMID:41630050
- Dmrta2 (doublesex and mab-3 related transcription factor like family A2): (TS20, RNA in situ) PMID:41630050
- Dmrtb1 (DMRT-like family B with proline-rich C-terminal, 1): (TS20, RNA in situ) PMID:41630050
- Ebf2 (early B cell factor 2): (TS20, RNA in situ) PMID:9211912
- Enc1 (ectodermal-neural cortex 1): (TS20, RNA in situ) PMID:28958789; (TS19, RNA in situ) PMID:28958789; 1 more
- Epha4 (Eph receptor A4): (TS20, RNA in situ) PMID:24036135
- Epha7 (Eph receptor A7): (TS20, RNA in situ) PMID:24036135
- Ezr (ezrin): (TS20, RNA in situ) PMID:15465499
- Foxd2 (forkhead box D2): (TS19, RNA in situ) PMID:9510020
- Gabra2 (gamma-aminobutyric acid type A receptor subunit alpha 2): (TS26, RNA in situ) PMID:39348458; (TS21, RNA in situ) PMID:39348458; 2 more
- Gad1 (glutamate decarboxylase 1): (TS24, knock-in reporter) PMID:22627282
- Gap43 (growth associated protein 43): (TS19, RNA in situ) PMID:39348458; (TS23, RNA in situ) PMID:39348458; 2 more
- Gbx2 (gastrulation brain homeobox 2): (TS22, RNA in situ) PMID:12874124; (TS20, RNA in situ) PMID:9232602
- Gdf11 (growth differentiation factor 11): (TS23, RNA in situ) PMID:39348458; (TS19, RNA in situ) PMID:39348458; 2 more
- Hes5 (hes family bHLH transcription factor 5): (TS23, RNA in situ) PMID:39348458; (TS26, RNA in situ) PMID:39348458; 4 more
- Hoxa2 (homeobox A2): (TS19, immunohistochemistry) PMID:11209945
- Hoxd1 (homeobox D1): (TS19, immunohistochemistry) PMID:11209945
- Id3 (inhibitor of DNA binding 3): (TS23, RNA in situ) PMID:39348458; (TS26, RNA in situ) PMID:39348458; 2 more
- Id4 (inhibitor of DNA binding 4): (TS19, RNA in situ) PMID:39348458; (TS26, RNA in situ) PMID:39348458; 2 more
- Lhx2 (LIM homeobox protein 2): (TS19, RNA in situ) PMID:39348458; (TS23, RNA in situ) PMID:39348458; 2 more
- Mest (mesoderm specific transcript): (TS22, RNA in situ) PMID:28958789; (TS19, RNA in situ) PMID:28958789
- Neurod1 (neurogenic differentiation 1): (TS21, RNA in situ) PMID:39348458; (TS26, RNA in situ) PMID:39348458; 5 more
- Neurog2 (neurogenin 2): (TS23, RNA in situ) PMID:39348458; (TS26, RNA in situ) PMID:39348458; 2 more
- Npas3 (neuronal PAS domain protein 3): (TS23, RNA in situ) PMID:39348458; (TS21, RNA in situ) PMID:39348458; 2 more
- Nrg3 (neuregulin 3): (TS21, RNA in situ) PMID:39348458; (TS26, RNA in situ) PMID:39348458; 2 more
- Ntm (neurotrimin): (TS19, RNA in situ) PMID:39348458; (TS21, RNA in situ) PMID:39348458; 2 more
- Ntng1 (netrin G1): (TS19, RNA in situ) PMID:39348458; (TS21, RNA in situ) PMID:39348458; 2 more
- Pax3 (paired box 3): (TS19, RNA in situ) PMID:9232602
- Pax6 (paired box 6): (TS19, knock-in reporter) PMID:14732405; (TS19, RNA in situ) PMID:9232602; 1 more
- Prom1 (prominin 1): (TS19, RNA in situ) PMID:39348458; (TS21, RNA in situ) PMID:39348458; 2 more
- Ptch1 (patched 1): (TS19, RNA in situ) PMID:9232602
- Shox2 (SHOX homeobox 2): (TS19, RNA in situ) PMID:39348458; (TS26, RNA in situ) PMID:39348458; 2 more
- Syt1 (synaptotagmin I): (TS19, RNA in situ) PMID:39348458; (TS26, RNA in situ) PMID:39348458; 2 more
- Tcf12 (transcription factor 12): (TS19, RNA in situ) PMID:28958789
- Tcf3 (transcription factor 3): (TS19, RNA in situ) PMID:28958789; (TS20, RNA in situ) PMID:28958789
- Tubb3 (tubulin, beta 3 class III): (TS26, RNA in situ) PMID:39348458; (TS21, RNA in situ) PMID:39348458; 2 more
- Zfp36l1 (zinc finger protein 36, C3H type-like 1): (TS21, RNA in situ) PMID:39348458; (TS26, RNA in situ) PMID:39348458; 2 more
